cysteine-tRNA ligase activity (GO:0004817)
Mus musculus, miEAA, GO Annotations indirect mature

microRNAs (1):
mmu-miR-30e-5p
